Factor: MAX (MYC associated transcriptional regulator X) (part 7 of 10)
Species: Homo sapiens
Database: GTRD 20.06
Method: at least one ChIP-seq meta-cluster of the factor in the promoter, -1000 to +100 bp from the transcription start site

Bound genes, continued:
AL591222.1, ENSG00000268510, ZFYVE19, LOC105371401, NECTIN4, WAS, PTOV1-AS1, ENSG00000280400, RNU2-17P, ABRAXAS2, DKK1, PPP1R26, ENSG00000128438, CORO1B, C9orf40, TERF1, AASDH, RNASEH1-DT, SMC6, SERTAD4, LOXL1, ENSG00000270673, LOC101928796, RNU1-44P, LINC02733,
ENSG00000228236, TUBA1B, DTNB, NCOA5, ENSG00000225328, RPS27AP6, AL050402.1, AKAP3, VTRNA1-3, ADORA2A-AS1, DDX47, STAG3L5P, ZBTB44, ENSG00000251301, AC122719.2, AC123768.2, SHQ1, CKMT2, TK1, ZNF703, BSX, PLCL2, ALG1, CADM4, CMBL,
PRND, GLIPR1L1, VPS9D1-AS1, LIAS, CNGB1, ENSG00000248444, AL133396.2, GLMN, LINC00654, BDKRB2, AHDC1, SSH1, NIPAL1, ENSG00000216621, DENND1A, MCOLN2, POLG-DT, AC112176.1, ENSG00000213536, YTHDF2, ETV6, ENSG00000177418, ENSG00000236382, MST1R, BEAN1-AS1,
ZNF486, LINC01904, INO80C, ENSG00000253102, MRPS7, LINC01993, AC002101.1, AC105094.2, NFKBIL1, FREM2, MTUS1-DT, NEUROG3, BRINP2, HINT2, TYW1B, ENSG00000256843, AL158071.4, ZNF446, MTCYBP18, RBFOX2, ERG28, DEAF1, STARD6, ACOT9, RNF11,
GPIHBP1, ROBO4, MIR5588, ESR1, AC095057.2, SFXN2, PRSS27, TOP2B, RPS4X, SLAMF6, PRICKLE4, AL357033.3, AP001496.1, TAC4, AC015802.5, AP001160.3, ZNF648, KCMF1, LRRC52-AS1, MIR640, ENSG00000226756, EMX1, TEN1-CDK3, ENSG00000250938, DNAJB12,
BMAL2, RNU6-638P, DAW1, MIR148B, SHISA7, AL389889.1, SLCO4A1, TMEM97, SAP18P1, DMRTA1, CCDC167, PTGES3L-AARSD1, ENSG00000272647, CAMSAP1, AC096745.2, SPAG7, SLC22A1, RNU6-972P, RPL7L1P21, LOC105379109, MIR6090, RORB, SP110, ENSG00000265313, MGAT5B,
MASTL, MRPS18A, ENSG00000279029, DIO3OS, HNMT, LINC03102, MIR3147HG, CSAD, AC105177.1, MRPL50, PLCD4, AC079305.3, KDM4D, ENSG00000269145, SF3A2, H2AC8, TEC, FAM156A, ZMAT3, SSX5, FUT5, AC078777.1, CIMIP1, FABP4, MBD3L1,
RPAP1, GORAB-AS1, ENSG00000205312, NOA1, AC027018.1, ENSG00000256632, GAD2, TSPAN14, VTI1A, SNHG18, PTBP1, IMMP1L, CD180, CNP, ARHGAP20, SLC25A48, LAMA2, AC068205.2, LRRC7-AS1, GMPS, SMARCA5, RNPEPL1, ENSG00000224238, AP001972.2, FOXL2,
LCN15, ENSG00000272931, SIX5, RPS26, SPOCK1, FIBP, AC090630.1, CCDC70, ACSL1, AC044849.1, ZNF84-DT, AL157832.1, PDSS1, DDX50, PPP2CB, C9orf72, HSPA14, LOC102723971, ENSG00000280014, ZNF713, AC005154.4, MAD2L1BP, LPIN1, AC074286.1, TAFA5,
RABEP1, GNAO1-DT, SLIT1, PBXIP1, AL355076.2, HSF5, ENSG00000237490, RAB30-DT, LOC105374780, SATB1, AL121578.3, GNL2, ENSG00000279752, FXR2, ZNF616, GRM5, RNA5SP179, ENSG00000232354, LMO7-AS1, ELMOD1, PDIA5, ENSG00000277108, RETSAT, TLK1, KLK11,
SDHAP3, MMP25, ENSG00000228420, CEP89, ENSG00000207922, ZNF189, ENSG00000260687, GABRA4, ENSG00000256343, EAPP, ENSG00000279824, RIBC1, UNC80, CAST, AK1, SLC25A28, ERC1, ENSG00000269981, ENSG00000274823, CRYL1, SLC52A2, EFCC1, GSTCD, MIR365BHG, ENSG00000236648,
ENSG00000219491, AC010761.4, RPLP0, ANKHD1-DT, ENSG00000173867, CALY, GAL3ST1, ANKS1B, LINC00466, CABLES1, RN7SL382P, CTNND2, RN7SL494P, CDX4, ENSG00000273784, CEL, CPXM1, SHPRH, LIFR-AS1, RCC1L, C10orf105, MSH6, RNF14, CRIM1-DT, NRIP2,
HLA-F, RYR3-DT, DIPK1C, ENSG00000226652, URB1, SLC38A11, SPRED2, HSPA1A, ZFY, ENSG00000272801, IGLVV-66, C14orf93, IQCH-AS1, ENSG00000279346, Telomerase-vert, KLHL17, ELN, BTNL9, AC108448.1, RPS2, NLRC3, MFF, MIR3187, ADARB2, ENSG00000279444,
AC009086.2, TMEM78, RPL7AP5, ENSG00000233492, AC100827.4, EFHC2, ATP5PDP1, ZNF322, AL049748.1, ZFAND2B, FAM247B, AC013726.1, SHOC2, AL139424.1, TPH2, VAPA, ARL2, HYAL1, ALDH1L1-AS1, HSPA4L, RNF152, INPP5B, RPL30P12, RPL13AP20, JMJD7-PLA2G4B,
RFC3, DSCR8, CADM2, PTER, CIRBP-AS1, AC092295.1, DLGAP3, MAGEB1, TMEM169, MCM3, ENSG00000224897, MCTP1, ENSG00000215447, TMEM167B-DT, CLEC2D, ZEB2, ENSG00000283251, RMDN3, PPFIA4, ENSG00000250174, BFSP2-AS1, AC127496.3, PDIA4, RNF115, ENSG00000260469,
SP6, AJ003147.1, MELK, HNF1A, PKD1L3, ENSG00000255921, NR1D1, COMMD9, GPC5, ENSG00000220139, SNORA48, ASNSD1, MOXD2P, GTF2H4, AMPH, TMEM70, LYSMD2, AC010273.2, MUTYH, TYW3, ENSG00000184068, ATF7IP2, ABCB6, TUSC3, LBX1,
MST1, AC112484.1, AC005912.2, CASS4, AC092652.2, SAXO6, SNAPC3, NOXO1, CAV3, TLR6, ATAT1, TXNDC15, RNU6-1276P, CFAP300, ZNF786, RN7SL473P, MAST4, CPSF4, SELENON, ZNF575, ERVFRD-1, TAF12, SLC9A1, ENSG00000278708, RPS20P9,
GPC1, TFAP2E, CD80, MGST1, CRYGEP, SANBR, SLC44A1, MTUS1, SEMA5A, ENSG00000242147, ENSG00000253072, EXOC7, AVPR1B-DT, ENSG00000224886, CYP2R1, PCGF3-AS1, AL008721.2, FMNL2, CLRN3, ZBTB42, SNORD115-6, OXA1L-DT, LINC01671, PTPRB, MTX2,
ATF7IP, ZNF781, AC099811.1, AC018695.4, IER5L, AC010326.3, WDR59, C2orf76, MORC4, PPP1R37, POFUT1, MTO1, CEACAM7, MIR7849, ENSG00000265907, ENSG00000253981, hsa-mir-423, TRAV12-3, ZNF721, ENSG00000257531, ENSG00000258665, IQSEC2, PRICKLE1, FN1, PLTP,
LOC105375115, MAGEE1, IKBKG, AL031056.1, TTC24, ICAM2, UNC119B, TRAPPC2L, RMND5A, HOXC10, ZBTB40, LINC00200, PERP, ENSG00000247324, VWA2, WTIP, ENSG00000182257, PDZPH1P, JCADP1, RPH3AL-AS1, DDX11L17, ENSG00000279757, MISP, RPF1, KANTR,
SYK, PWWP3B, AC100791.1, LOC101928565, STEAP1B-AS1, ENSG00000271136, TTLL9, ENSG00000272192, DYNC2I1, DRC9, C8orf88, ZNF804A, MCRIP1, RNU6-606P, ENSG00000256633, LINC01353, ENSG00000224466, ENSG00000230630, NAA35, SNRPG, LINC02957, C16orf46, ENSG00000250038, RAN, GFPT1,
SNORD18A, ENSG00000226510, CDK11A, LIMCH1, GAS2L3, SLC25A25, SYTL3, REPS1, TTL, POLDIP3, POLR2LP1, DCTN3, LIG4, CDK5, ATP6V0C, ANGEL2, INHBE, MDH1, H2AC20, LINC02408, SYP, RAD9B, ENSG00000275646, FLCN, PLG,
DNAH17, MUC5B, ENSG00000249881, HCFC1-AS1, KDF1, BRD9P1, APAF1, NDUFA12, PRUNE2, NDUFAF7, PARM1, ENSG00000272081, ENSG00000267518, AHNAK, CALCA, HNRNPF, HTR3E, STRAP, DECR2, RNA5SP194, MT-TL2, ENSG00000168852, WDR1, PALB2, STX16-NPEPL1,
ENSG00000283179, CRTAM, NLGN4X, SLC47A1, LINC00355, MOB3B, KXD1, LOC112268252, MIR7851, DCAF7, LEPROTL1, RTN2, IDH3A, ENSG00000232355, TES, AL589923.1, ENSG00000267385, TMEM183A, CCDC90B, ENSG00000218173, SLC25A39, SPEN-AS1, SLC35D4, SEC22A, ENSG00000205534,
RABGEF1, VAV1, MBTPS2, ENSG00000267699, ING2, MBTPS1, C1QL4, OSBPL3, MEDAG, MIR6081, MIR1282, ATP6V1C1, NAA50P2, EFHD1, LINC02424, DPP10-AS1, TMEM232, COMMD3, SLC15A4, RBFOX1, HSPB7, CORIN, ENSG00000283403, CLMB, LOC105379311,
RN7SKP134, RNF149, MAP3K2, ENSG00000279106, TM4SF1-AS1, AC008667.3, APBB3, MYO1D, AC005920.3, SELENOOLP, TAFA2, PLXNA3, H3C4, ENSG00000259425, TTC12-DT, MED9, UBA5, RPL17P41, CLDND1, ENSG00000260281, MIR149, MIR1260B, AC125603.3, IL13RA1, PRPF39-DT,
CSRP2, LINC01266, MDK, LIG3, AC100810.3, SLC37A1, EXOC1, KANK2, LOC124900473, RNF4, SPECC1L, ENSG00000259788, AP005131.2, AC011374.1, CCSAP, ENSG00000275515, GPR63, TRAJ1, U73169.1, LMBR1L, LOC124905349, APOBEC3G, CA1, OR1F2P, SMIM20,
NBEAL1, VXN, NCOA1, ARHGAP28, ENSG00000279605, RNU4-73P, BSND, AC005280.1, TSKU-AS1, MTMR10, ENSG00000280134, TXNL1, NRCAM, LINC01697, ZC3H14, ANKS6, DPF2, ACER3, FAM241A, TAF1B, YBX1, ENSG00000236172, STXBP1, ENSG00000237027, CFAP69P1,
SLC7A4, CARD14, ABTB2, TOMM7, APOBEC3B, CLPS, COG3, ASAP3, ENSG00000230284, CNIH3-AS2, LAMTOR1, RCL1, ENSG00000267799, TSLIG3B, AL672277.1, NCK1, ARHGEF17-AS1, CUX2, ADORA1, DLX6, SNORA65, IGHV2-5, RN7SL546P, NDUFB9, AC018558.2,
MARVELD3, LRRC10B, AL355994.3, CTF1, AL359182.1, PRRG3, EPB41L4B, KLHL9, GPN2, AC107021.1, AC090844.2, FAM174A, EMB, SMG1P5, HOXA5, TRIM27, RNA5SP359, ENSG00000276958, ENSG00000270808, ENSG00000253917, LOC100422398, SIX2, WASHC2C, RPS19P1, CSTA,
ENSG00000273998, LINC01640, IDUA, CACNA1F, COX10, GOLM2, CXCL13, XG, NAPRT, RAD51AP1, HSD17B1-AS1, MIR34C, SLC25A21-AS1, TM4SF1, CKAP2L, PTPRD-AS1, CNOT6L, WNK3, SNAP47, AP003128.1, UXS1, CCDC169, FGF22, AIFM3, MYO6,
ERMAP, ENC1, AC007834.1, AL117335.1, ZNF638, COPS7B, MITD1, KRTAP2-3, TMCO1, LINC01087, ZBTB41, CD1D, NKX6-1, MIR3922, LINC02139, AC111170.1, PREX1, CLIC4, TMEM220-AS1, TRAPPC1, ZC3H11A, MRTFA, RPL30, ZNF660, OXTR,
LOC105372480, RNU6-395P, KIF4A, MIR1276, LOC101060067, EIF4G2, TMEM108, AC131254.2, AL512380.2, XTBD1, KLHL33, RN7SKP253, SUMO3, INSR, GPS2P2, ZNF35, EXOSC9, LGI2, NXN, ENSG00000246877, PACRG-AS1, ENSG00000218682, TMEM200C, EIF4A2, RN7SKP286,
ASCL2, ANKRD33, SLC25A19, TMEM170B, RALBP1, SNHG16, TRPC7, ENSG00000278866, SYNRG, BMI1, CHST13, IRS1, AC127029.2, SSRP1, L3MBTL1, ENSG00000204053, PTPN3, PLIN3, FAM86JP, PRKAB1-AS1, EGOT, ENSG00000272657, DGKK, SLC30A2, MIR1207,
A1BG-AS1, UGGT2, AC098934.4, GPX2, BLOC1S1, LINC01404, PDE7B, N4BP1, AC011466.1, OTOP2, LOC124905119, MIR6068, LINC02043, ENSG00000146147, CATSPERG, C1orf232, PLK4, OVOL1, LINC00229, LAMA1, AC113615.1, AC087239.1, ENSG00000272250, UBE2B, C1QTNF12,
EXOSC2, DBIL5P, LINC00602, HEBP2, BANF1, NCAPG, EPC1, CASP1, NKILA, TMEM223, NOS1AP, EPB41L4A, HOMER1, AGA-DT, RNU6-1231P, RPS20P6, SRR, DTHD1, EDDM13, TMEM26-AS1, ENSG00000228816, RNU6-1010P, TMEM170A, ERGIC2, LINC03143,
PURB, LMLN, MPDU1-AS1, MORC3, BEND7, STX5-DT, CBX1, LINC00960, ENSG00000269139, ENSG00000273812, ENSG00000260806, AL358332.1, MTHFD1, H2AC9P, CA5B, NMRK2, CALCOCO1, SIRPD, ZNF662, KYAT3, PM20D2, AL390294.1, ENSG00000203395, CANX, FZR1,
RING1, AC012464.3, GIPC2, ZNF8-ERVK3-1, IMPDH2, FIG4, RNA5SP21, MSC-AS1, HELZ, ENSG00000266149, ENSG00000270876, ENSG00000250411, SNHG26, YEATS4, PFN3, AC069366.2, ENSG00000224616, SUFU, ATRN, AC026461.3, FANCG, CENPE, TCP11L1, PDGFRA, LINC00547,
PACRG-AS3, SPPL2A, ERMP1, RPL23A, KRTAP1-4, ENSG00000244573, MAB21L4, RAB39A, RBM43, ZBTB14, AC243571.2, NFKBID, DCAF1, AC090753.1, IFNAR1, ZNG1A, ABCC8, ENSG00000234159, ENSG00000223620, RITA1, TTC16, NUMBL, ZMYM1, LIMD1, WDR19,
AL031123.2, ENSG00000260213, DCAF17, ZNF214, ABCG2, LRIG2, XBP1, LRGUK, AC122688.2, NME2, GYS2, OR51B5, BACC1, IZUMO4, LRRC53, TTPA, ERC2, HSPA13, TLCD1, RN7SKP160, RAB33A, NRIP1, RNF157, ENSG00000267446, CTSH,
TEDC2-AS1, ENSG00000232706, KCNJ5, COL21A1, LOC124904154, ATP2B1-AS1, EDN2, AL157938.2, AC009102.2, NUDCD1, AIFM2, AC017104.3, KBTBD11, DHRS1, RGS8, NEK9, ENSG00000266604, OLA1, FBXL19, FXYD1, FCRL1, ZNF300P1, CBLL1, FAM131C, ISG20,
SFTA2, PLCL1, THBS3, ATP6AP2, MEAF6, ZFAT, ENSG00000228860, BBLN, DGKI, USP3, LMNB2, EFNA4, MYL12-AS1, NOSIP, ASB15-AS1, ENSG00000233487, PNMA6E, WDR12, SRBD1, AC021818.1, GORASP1, ENSG00000248456, THG1L, COL8A2, ENSG00000273025,
CCL20, ING4, PGS1, MED17, AL807752.2, BACH2, EBF4, CDK9, SSTR5-AS1, LZTS1-AS1, ENSG00000278054, ENSG00000272104, EIF4EBP1, AIM2, ZNF581, CREB5, ENSG00000271616, GLTPD2, LOC124902888, RAB29, HADH, CTBP1, ENSG00000197912, ZG16B, LOC105373888,
ENSG00000266844, MISO1, CHEK2, ENSG00000261416, LOC100131496, CMTM7, RNASE7, LOC100422549, AC068675.1, TP53INP1, ADGRL3, LTV1, MIR17HG, RNU6-1073P, RN7SKP183, ENSG00000271581, RNU6-939P, LOC105371597, EMC1-AS1, GSTM3, FGF14-IT1, LCP1, DNAJA4, MIR191, SEPTIN3,
AC022884.1, ENSG00000267265, CENPW, UPK2, ENSG00000266950, ENSG00000279453, CMC4, UNC50, MZT2B, CASKIN2, ENSG00000213486, AC005597.1, APOBEC3H, MIR1-1HG, SLC9A7P1, PFN2, AC025165.5, AKAP1, NGFR-AS1, SEC62, DDX42, ENSG00000273596, GAREM2, CLDN14-AS1, UFSP1,
ENPP7P10, ENSG00000254554, BTF3L4, AC012366.1, AC005674.2, MIR6771, ANO9, PECAM1, MYOCOS, PHLDB1, MRFAP1L1, CFDP1, KAT2B, FAHD1, MARCHF9, ENSG00000267174, IFNL4P1, MIR4734, TRIM52, ITPKC, ESRP1, CLGN, SLC45A4, PLXNC1-AS1, FZD3,
ENSG00000279363, ING1, ENSG00000247872, PER3, TNNI2, LOC105379230, CLCF1, ZNF618, MGARP, SLC67A2, ATPSCKMT, UPK1B, SPIN4, PHF10, ENSG00000259363, EIF5A, AC116021.1, SAMHD1, PAQR8, SRXN1, MIR4435-1, GPAA1, MATK, ECE1-AS1, PTGFRN,
LINC00276, FFAR4, AC073314.1, PREX2, ENSG00000272822, RAD9A, CABLES2, PHB1, TBL1XR1, TBX10, ENSG00000279609, CMC2, TBR1, SH3GLB2, NOTCH2NLA, SLC71A2, ENSG00000227543, NLRP1, RNU6-1219P, AC013565.3, AGO2, SLC16A6, ENSG00000238123, SNORA13, ENSG00000279048,
UGT2A2, SLC47A2, RPL3, SF3B2, CDC42BPA, ALLC, ENSG00000225336, ENSG00000230530, KCNJ4, PEX14, RPL27, G6PD, PLCE1, CLMP, MANCR, PACRG, AC017100.1, SLC4A2, IDI2-AS1, GCNT3, LOC124900192, ARRDC1-AS1, RNU6-1187P, RAB31, ANKRD11,
RPS27, AL645608.2, RDM1, AC105105.4, PRKACA, SCG2, USP53, RBBP8P2, AP001267.1, AL513321.2, ENSG00000223393, RPL27A, ZNF845, LOC101927468, RAD54L, AL354919.1, REEP3, FGFR1, PAQR9-AS1, MAP3K8, ENSG00000279237, MAPK7, ESYT3, CASZ1, POLB,
PDE4D-AS1, ENSG00000227413, SNAI1, REV1, SLC6A2, GFM2, SF3A3, ENSG00000235371, MPP7, AL136369.2, PKNOX2-DT, ENSG00000178882, AGPAT4-IT1, LPIN2, ENSG00000273331, NCKAP5-AS2, ADI1, MIR5708, ZNF764, LPAR4, PAX7, LINC00448, DLX1, FAHD2A, ENSG00000240180,
MIR150, TEX19, CD74, SERPINA6, LINC00685, EXTL3, ZFP91P1, SH2B2, GTPBP6, KCNIP3, AL132642.1, ARL11, IGHV7-34-1, AC067751.1, GPD1, IGHD3-16, CDK6-AS1, ZNF346, LIMS1, TMEFF1, GOLPH3, AASS, ENSG00000215317, RNU6-316P, AL158847.1,
RABL2A, MAN1A2, RAB14, ENSG00000219930, RERG, FLACC1, SP100, ENSG00000229590, MIR4512, AC012150.1, RPRML, MIR95, CHCT1, JPH4, AL355075.4, ZNF804B, SAPCD1, PSMG1, ENSG00000234928, TCF12, RPSAP57, AC131934.1, MTCO3P12, ENSG00000280420, TM4SF4,
XPO5, LINC01778, SMARCAL1, CTSD, MIR3199-2, ZNF70, ADK, ALDH1L1-AS2, AC123912.4, KCTD10, ENSG00000276664, BCL2L11, LINC03125, FAM151B-DT, C1QL2, PLCG1, ASPSCR1, ZNF584, ENSG00000235181, AL157400.5, RPS3, TIGD2, DSEL, DRD4, DDB1,
CELSR1, MRPL12, MAP2K1, SUGT1, SERF2, SPACA5, LINC00189, PDAP1, ENSG00000139323, ENSG00000279822, ATOSB, TRIM15, AL133240.1, ENSG00000267598, MID1IP1, NBPF26, NDUFAF6, LOC100129344, LCE3A, SPNS3, PPP2R5D, ENSG00000259641, TATDN2, ADAMTSL2, ENSG00000280320,
ENSG00000246263, LINC02434, SLC35B1, IPO9-AS1, AC087164.1, EVA1C, FRG1JP, C18orf63, PHF24, CASK, AL356652.1, AL606491.1, ZDHHC20, ENSG00000279599, GPR151, ENSG00000276116, KCNN1, WDR37, ANKRD20A11P, CFAP100-DT, IGKV1-27, TMEM71, LINC00607, ENSG00000251151, RDH5,
SERGEF, SIGLEC6, IL37, BTLA, AC139530.1, KREMEN1, GNG8, CIB4, RPS3A, TRAV10, TAF7, FRG1HP, LOC101929227, DIRC3, BCL6B, HPDL, LINC01356, C10orf67, AC007879.4, POLR2J2-UPK3BL1, MT-ND3, ENSG00000255864, ZNF880, ZNF337, FRMPD3,
RBP5, FRMD1, ANKMY1, AC034102.3, ENSG00000228043, SMIM26, TMEM248, ENSG00000265916, ENSG00000234282, EIF4E3, AMIGO1, SLC29A2, SNORD59A, LOC107984643, GABRD, AC055717.2, TM6SF1, LOC105374796, GCAT, MLST8, INPPL1, PLXNB1, ENSG00000258445, CIMIP2B, RNA5SP101,
TCAM1P, SDHB, ENSG00000268870, SKAP2, ENSG00000278667, TIMM8A, ESRRG, HDAC1, PON3, ENSG00000233797, ENSG00000266202, HJV, RAB4B, MRO, TRGVB, ENSG00000271857, MMP26, FAM81A, CLDN23, UBOX5, ZNF710, NDN, BAHCC1, ZNF726, ZBTB34,
ENSG00000230155, TMEM100, PRRT3, LOC392145, PCOLCE-AS1, RBP2, CYP24A1, TNFRSF10C, AL021707.5, ANKRD33BP1, AP001360.1, ENSG00000261514, UTP15, CD3E, ORC5, ENSG00000226744, LILRP2, ENSG00000219992, NPY2R, ACOXL, LPCAT2, PHYHIP, CENPS, PLEKHH1, SEC14L4,
FARP1, TWF2, IFI35, PINLYP, ENSG00000227078, EXOC3L1, GEN1, MBD2, ENSG00000257763, MT-TG, ENSG00000235494, SRGAP2, RAB17, SLC35A3, ANTXR1, BTBD19, CMTM1, ZNF688, BUD23, ENSG00000260729, INCA1, WFDC3, CD83P1, ZNF853, DANCR,
LSR, LINC00658, ZNF555, AC068389.1, IFIT5, CFAP96, AP003306.2, ARPP21, PPID, ENSG00000230641, KCTD13, PRKAR1B-AS1, KCNA6-AS1, ENSG00000231292, AC008539.1, L1TD1, CPQ, ENSG00000259450, ENSG00000251196, VEGFD, FXYD7, CACNG8, LINC-PINT, AL138918.1, ENSG00000280603,
GPR75, RCC1, ACYP1, ZNF473-AS1, ADNP, LPIN3, COL1A2, LOC105371773, HEATR4, AC010976.1, TGFB1I1, ENSG00000213297, ENSG00000213228, ATP10A, AC021491.1, VMA21, ZFYVE9, SNHG4, TMEM263-DT, ATF3, MIR3936, UBP1, TFF2, ZNF549, DGKH,
SLC16A10, GTF2F1, SCAND3, CHD3, FRG1CP, USH1G, SNORD104, MNT, TMEM198, OAZ3, SNRPE, ITGB3BP, ENSG00000251357, MIR3617, KCNJ2-AS1, SHMT1, LPCAT4, NSMF, DUSP6, SYNJ2BP-COX16, ENSG00000167774, DNAH10, ENSG00000256514, ENSG00000259195, NUP210,
RPS27A, GOLIM4, SDCBP, PARVB, ENSG00000228835, ENSG00000225675, AL606970.2, GRIN3B, ENSG00000254314, NRAV, ENSG00000260274, RNASE11, ENSG00000273628, ATP6V1G1, MRPL38, KIF22, ENSG00000235510, AC005618.2, AC025162.2, ZNF177, ZNF474, TBX18, ZNF517, ZFP41, ENSG00000281873,
AC011352.3, DDX19A, FBXL3, CFAP47, DTYMK, ENSG00000255054, ENSA, HTD2, RNU6-934P, GATAD2A, ODAD3, TRIM28, NSG2, ENSG00000279956, SSNA1, ABLIM2, ENSG00000256982, C1RL, GPR180, RHOH, PABPC5, LOC105373974, LPAL2, ELOF1, RABIF,
MAMSTR, ENSG00000237609, RAPGEF4-AS1, ENSG00000236244, A1BG, CETN3-AS1, ZNF252P-AS1, IGLV1-51, ADA, AZIN2, LINC03140, BTG3-AS1, ARHGEF4-AS1, LRRFIP1, P4HB, NDRG1, ENSG00000242073, ENSG00000259066, ENSG00000248727, ARL17B, ROR2, KCTD19, LINC01523, SPOPL, RBFOX3,
TOGARAM2, FBXL18, USP44, PAM, CCND3, JARID2, FAM66B, AC002472.1, TMEM205, ENSG00000232185, AP002856.2, IL6R-AS1, RPS28, FBP1, ZBTB10, FBLN2, HSPB9, CLSTN3, ENSG00000279791, AZIN1, MIR7153, MSH5, ZNF567, ZNF770, PKIB,
LYN, PTPN6, FAM131B, MIR1228, ENSG00000267570, AL121944.1, TSC2, NUP133, MAGI3, LHCGR, ENSG00000253567, AC021016.3, RHOBTB3, WNT5A-AS1, TFCP2L1, CFAP184, SMARCA2, FHIP2A, ACP2, PET117, EZH1, AL513165.1, USP32, AC068473.5, LOC101927413,
VPS11, LYSMD3, ENDOG, LINC01111, CARS1, POFUT4, ZNF274, TM6SF2, PLK3, LIMK2, ALPI, MOV10L1, PI3, NOP56, CYBRD1, HSPA4, AL359915.1, ENSG00000273137, ENSG00000234379, ENSG00000206828, ADAT1, TRIM16, MIR6080, CDR2-DT, RNFT2,
TRIM59-IFT80, ENSG00000258017, SCARNA13, RAPGEF3, INSRR, HFE, IGLV3-21, FBN1-DT, ENSG00000263620, FLJ30679, LINC02610, RAB4A-AS1, SUGT1P3, MBD4, RNF138P2, FOXM1, AL590560.2, ASPM, CCER2, ENSG00000268643, ZSCAN9, ENSG00000243995, ENSG00000145391, ATG16L2, RNU6-117P,
AL359921.2, HEATR3, HHAT, ENSG00000224565, LOC100420347, NID1, ENSG00000259669, LINC01300, ALDH1A3-AS1, POLA2, IL20RA, YDJC, FGF6, PES1, IRX1, RGL3, IRX2, PATZ1, CCR7, DNAH8, PIGO-AS1, CHODL, CD58, DNER, SSTR5,
CFHR4, IGLV1-40, JPT2, IDH3B, SVOPL, AC063923.2, LEAP2, IGLV7-43, AC243830.2, AL135924.2, AL445123.1, ATRX, RNU6-952P, DNAI4, LINC00941, ZNF691-DT, H3C5P, LINC02587, UQCRC1, ZNF627, DCUN1D2, AC004832.5, AC087749.2, ENSG00000280153, LOC124904890,
AL691482.3, BAZ1A, MIMS2, SNX18, AL160408.4, FNDC3B, LUCAT1, ZNF155, WIPF3, PPP1R16B, LOC124903387, TXNDC2, RNF214, ENSG00000238166, TEX13B, HLA-DRB5, ENSG00000237200, TTC7B, OGFOD1, ENSG00000265888, ENSG00000230373, DPF1, ZNF142, GOLGA7B, AC134312.6,
AC010223.1, AP000892.1, RUNDC3A, NTHL1, MED27, CRAT, LMNB1-DT, DCTN1, IL17RD, SNORA17B, GPHA2, TRBV5-1, MED11, DPY19L3-DT, AL391869.1, SMC5, PRKAR1B, ENSG00000279447, ENSG00000250256, ENSG00000232380, REXO2, GJA1, DNAJA2, SGSM3, POU3F3,
RRP15, CFLAR, SIGLEC17P, ABHD18, DMRT1, AC108025.1, CXCL6, LINC02684, TRAJ53, DMAC2L, NDUFS4, SCAF8, HMCES, CCDC32, COQ8A, SIAH1, INHBA, CHERP, B3GNT9, LOC102724087, CLDN6, AC103409.1, COPS6, LYRM4, ENSG00000254014,
ANKRD40CL, NPHP1, ENSG00000225760, ACER2, ENSG00000225858, GYPC, ENSG00000268839, RNF41, GLI1, TLR3, ENSG00000235200, GEMIN6, AC073050.1, ESD, AC008063.2, TRPS1, RAB1A, ENSG00000164393, ZNF114, FLJ13224, KIRREL1, TBC1D4, TRAV40, FOXA2, TNIP2,
KRT80, ENSG00000248668, CKMT2-AS1, ARFGAP1, ZBTB49, PROK2, SDK2, FOCAD-AS1, AC010536.3, AC021483.2, CPE, PURPL, BCL9L, LINC01696, ENSG00000258704, CECR2, SCP2, POLE3, LOC105374328, ENSG00000270694, DSN1, AC114730.1, AC027601.4, AC007950.1, LINC02281,
HAUS5-DT, MRPS18B, GPX3, ENSG00000258038, LDHAL6A, ZNF250, NPLOC4, PXDC1, CADPS2, GJA3, PHC1, VWC2L, HERC5, URB2, BIVM, NOL4, CCT6P1, SOX7, LOC124900452, AC009127.1, SMC4, RANBP2, RASA1, RNU6-450P, DLL4,
AL357314.1, AC006960.3, POLR2C, ZIM2-AS1, AC022467.1, NAA25, IGF2-AS, ATF5, ENSG00000277809, ZNF254, LINC01964, OXSR1, PCDHB1, H2AX, ENSG00000272297, ASB16-AS1, PWP2, ST3GAL4, RDH13, CA14, ENSG00000269460, ASTL, WBP2, NFS1, TMEM141,
HOOK3, PPP1R14C, EPC2, NRBF2, ENSG00000255270, WIPF1, PSMG3, MTFMT, MED1, SNORA80B, LINC01762, ENSG00000227710, COL4A1, ENSG00000216687, TSPAN3, BX323046.1, TSHB, ENSG00000261348, AHRR, RLN3, PIEZO2, CDKL2, LRFN2, NAGK, MBOAT2,
MIR4802, SLC34A2, HSD17B3-AS1, BCAS3, AC093752.2, ICAM3, MAP2K5, LUZP4, SVIL, RNY4P14, ENSG00000267188, MANEALP1, AC004920.1, DSCC1, AP4E1, TRIM11, HSPA8, CAPN10-DT, PRDX1, H2AC14, ENSG00000280167, DDX4, ENSG00000150526, ENSG00000260170, LOC100133252,
CREBBP, ANKRD63, TMIGD1, SKP2, TUBGCP2, ENSG00000231599, TUBAL3, LINC01756, FAXC, BCL7A, ZNF276, ENSG00000250727, SELENBP1, ARIH1, NARF-AS2, AURKA, LOC124902477, UBA1, KLHL4, RNU2-49P, PPEF2, COQ6, LINC00601, DMAC2, PPIC,
RNA5SP76, ENSG00000261349, AC068898.2, TRBV20-1, ECHDC2, TMED5, SNX27, GLRA1, ZNF263, ENSG00000233033, U91324.1, SNN, ENSG00000268620, CLEC17A, USP37, IDNK, CAND1, RILP, TEX56P, TAP1, DDX56, SMIM36, AL445307.1, TESPA1, NOL10,
NYNRIN, CHIA, L3MBTL2, ENSG00000225513, LOC124900267, LIN7B, AC069185.1, ZBTB8B, MIR7-3HG, AC084871.1, ENSG00000235549, RBBP6, AC006026.3, ATXN10, AP2A1, TGIF2, LMX1B, AGPAT2, MELTF-AS1, C4orf54, CFAP100, PYCR3, FHOD1, GARIN5A, C2orf69,
PGP, ENSG00000250603, LOC100289091, LINC02504, TRIL, PRELID1, MIR6745, ENSG00000224092, TINAGL1, PRMT5-DT, ENSG00000280355, RAB27A, ENSG00000218198, WDR26, ENSG00000268364, AD000671.3, MGC12916, FLNC-AS1, KCNJ10, TPRKB, PARP9, MIR6801, TAF6, ERO1A, RN7SL853P,
CUEDC1, ENSG00000259031, SCAND1, ENSG00000261395, FSTL3, ENSG00000229273, PANO1, ACAN, ENSG00000259380, MED15P9, ARHGAP32, RRN3P4, SCYL2, TBPL1, AC007036.1, IL19, RFC5, LINC01956, ENDOV, LSM8, SLC39A13-AS1, CEP128, CDK8, ENSG00000229259, FLJ46284,
ANKRD26P4, ZNF473CR, FKBP8, DCT, ATL3, CCDC146, ENSG00000177738, SUCLG2, ENSG00000261759, ENSG00000280744, DCUN1D5, STC2, GSK3B, LOC124900455, ENSG00000272911, MRPL43, FAM87B, PASD1, PARP15, ALKBH6, VENTX, MIR103A2, LINC00523, UPP1, TRIP6,
POU2F3, ENSG00000226085, ENSG00000258527, ZFTA, MLYCD, TUBG1P, ENSG00000231210, APEX2, LANCL2, TH, AGGF1, FAM3B, ENSG00000267594, TFAP2C, GDNF, LINC02743, RAB7A, CCNB1, PNCK, ENSG00000255568, ATP2A1, SH3RF1, DENND1C, EIF3F, ENSG00000246982,
RBMXL2, QSOX2, ENSG00000271119, FOXC2, AC073657.1, PDGFB, LINC03013, COPB1, RHOBTB1, BRD9, TRGV4, SQOR, IGLV8-61, ENSG00000249421, LPGAT1, ENSG00000260282, MT-TT, AC104151.1, ATRNL1, OLFM3, HYI, PTPRD-DT, MEF2C-AS2, ENSG00000257920, ENSG00000279152,
NEIL1, RNA5S17, PRRG2, ZNF335, TM9SF3, SEMA3B, RNF217-AS1, ENSG00000271275, LOC101927608, GLUD2, MAPK6, CCDC33-AS1, CD300LG, LOC124906380, AC008763.1, LOC105373496, NKAPD1, TMEM98, AC233280.1, ENSG00000249808, HDAC3, ENSG00000187534, MIR7973-1, AC068205.1, CCDC184,
AC011472.3, PNPO, SHC1, SAMSN1, F2RL3, PGAP4, PPIL1, AC079174.1, DENND2A, CNPY3, ENSG00000271100, AL161668.4, RBBP8NL, KCTD16, PDHA1, ANKRD17, ENSG00000227766, PABPC1, ADCY4, HSPA12A, APOBEC3D, RNU6-797P, LOC317727, LINC02609, ENSG00000278962,
DACT1, NPM3, IRF4, NMD3, CHD9NB, ACSL3, GPA33, ZNF324B, ENSG00000212127, ENSG00000272442, KIAA1958, TM7SF3, LINC00690, DCTN2, FLT3, MIR3150A, RC3H1-DT, WDR82, B3GALT9, RAB8A, DCLK1, ASRGL1, PRUNE1, SULT2A1, SGCZ,
AP003559.1, SRSF4, LOC124904634, FHL1, AKAP13, PRSS23, EGFLAM, DHX15, AL031600.2, H2AC11, GRIK5, RSF1, LOC100128362, LOC124900242, RELN, IL11RA, FOXA3, ZFC3H1, POLR3K, ENSG00000233928, YWHAB, PPATP1, LINC01586, PMS2P1, FXYD4,
LRRC23, C19orf12, CDH1, CD302, LOC102723544, KDM2B, POFUT3, MIR33B, SELENOI, LOXL2, MINDY2-DT, NUDT10, ZNF501, FBXO8, AL356488.2, LINC01066, ZDHHC20P3, CCDC13, RNU6-559P, MIR6715A, CIMIP2C, ADM2, SMIM10, SPTB, AC109479.3,
INHA, WSB2, AC090409.1, ENSG00000241859, MGAT5, ZNF366, USP9X, NFXL1, LCE2A, RRAGC-DT, MIR3665, MTMR2, ENSG00000254479, KCNA3, SVOP, CRYBB2, MYBPC1, TNS1, CBR3-AS1, IGLV1-47, LRBA, MBTD1, FGD4, EEF1B2P8, MIR548AL,
AEBP1, PIGS, RSPH14, TECPR1, PNRC1, POLI, TRPC4, HEPACAM2, ENSG00000231793, ERCC2, EN1, IFI27, MRPS15, PRIM2, SORCS3, AC007603.1, BHMT2, EFCAB13, GRIK4, GMPR, GNAQ, ENSG00000249332, ENSG00000245750, AP003419.3, AC119677.1,
DNAAF5, SIDT1, ENSG00000259155, ENSG00000230104, CENPU, UBQLN1, SNORA9, ANO4, WWP1, ENSG00000253261, GLTP, AC010969.1, TBC1D31, ATP2B1, ENSG00000260233, ARL14, AC134682.1, DMPK, LINC00216, NUDT15, MBD1, MLNR, SLC35B3, ENSG00000226425, ARHGEF2-AS2,
RPS27AP4, ENSG00000233908, GPANK1, ENSG00000171714, FRMD4B, RTCB, LOC124902453, AC103855.3, LARP4, NPY, RNA5SP393, ENSG00000268133, SNRPC, IL23A, AC068790.2, SAMD7, SOS1, CAMKMT, PHAX, CRK, METRNL, KLHDC10, LOC642361, FAM86C2P, PSMC2,
DTL, MED14, AL121820.2, KRT222, VSIG4, PDE1A, RHOV, ZNF443, OOSP1P1, PRDM14, NRBP2, EFS, RNA5SP441, ENSG00000270866, NCR3, LRRC52, POLR3D, CPTP, ABCA4, MYOM2, RFC4, ABCC5, INPP4A, STAG1, TLE1,
PSMD9, TMED7, EBPL, ENSG00000259275, AP003123.1, FAM86KP, SESN1, ADAT3, PGLYRP2, LIMD2, LINC02032, FNBP1L, AC005229.4, EMILIN1, ENSG00000267121, CDK16, CELF2-AS2, TUBB6, PANK4, TBP, QPRT, RNU7-27P, HSPA5, MIR641, ATG4B,
CLK1, ENSG00000279739, ENSG00000180385, ENSG00000233644, ENSG00000176510, ATP6V1FP1, KLF15, SMCHD1, NLGN4Y, CCDC170, CCNK, ENSG00000278918, SLFN13, MIR6083, AC118553.1, TESK1, AL160004.1, CRYZL2P, PARP1, MOCOS, MAPRE1, ALG1L5P, CD2, CT75, ENSG00000272145,
GID4, AC012560.1, MOCS1, IGHVII-22-1, SNORD15B, SNORA71D, LOC101929718, ALDH1A2, MIR3065, C6orf132, TRAM1L1, ADAMTS16-DT, ENSG00000234233, ENSG00000273217, CASP8AP2, ENSG00000237234, AC097724.1, ENSG00000257582, LINC02209, ENSG00000233975, ENSG00000229703, BGLAP, ENSG00000229539, ZNF527, CXCL17,
LINC00574, DCAF12L2, DEPDC4, PDIA3, ENSG00000264443, GPR162, AF279873.3, MAPK11, MCRS1, AC027277.2, BTBD3-AS1, PLCB4, PANX1, DNMBP, EPHA8, DCUN1D4, VN1R12P, ATP6V0E2-AS1, ENSG00000282836, EEF1A1P45, DESI1, LINC02112, HOXB-AS4, PARM1-AS1, ALDH6A1,
ENSG00000144785, CEP250, ENSG00000259241, PCDHGB7, ENSG00000266824, PDHX, RNU6-1337P, EIF4A1, NEAT1, ENSG00000280117, C5AR2, ENSG00000259161, LOC105377155, STK17A, TENM2, LRG1, SPATC1, LINC00869, SIRT3, AC092112.1, H2BC13, PKDREJ, MIR4661, CD27-AS1, CNBP,
AL137784.2, AC138466.1, PLS3, KIF25, TCF25, ENSG00000224869, ENSG00000223478, CNNM4, AC009269.3, FBXO9, ALG2, AC069280.1, SND1, ITIH4-AS1, AL157944.1, RNU6-800P, ENSG00000203546, PPP1R3A, TRIM13, GPR84, NAIF1, GPER1, MROH7, RN7SL666P, RPL34P6,
LINC02641, ZNF570, HAUS1, PMS2P3, ENSG00000267321, AC040170.1, RBP1, OR51A6P, BICRAL, H2BC9, ENSG00000220378, GOLGA5, ENSG00000231703, AC104123.1, ENSG00000280734, GTF3C2-AS2, NAGA, VPS18, CAPN9, VRK2, 7SK, EIF3D, WEE2P1, ZMPSTE24, LEF1-AS1,
NME4, GCNT1, ENSG00000270024, ZNF850, UQCC6, RNU4-63P, MICALL1, PYGO1, UBALD1, LINC00667, ENSG00000236386, MIR607, ADIPOR1, RHBDL2, TRPT1, ZNF136, TRAF5, INO80B-WBP1, LAMTOR4, ELOC, FKBP3, TPSP2, ENSG00000229119, MEFV, AQP8,
SH3KBP1, ELOVL7, CDC42, ENSG00000271714, TADA2B, UBASH3B, TRGV5P, ELAVL4, NUB1, ENSG00000258474, LINC00562, PLA2G15, SMARCD3, SVBP, BEND4, SLC8A1, LOC100288123, MIR4799, ENSG00000229970, MTNR1A, AC008840.1, POLR3A, ZNF609, POLL, ENSG00000275609,
ARHGEF1, AP005482.3, FAM135B, HYDIN, PI16, AC084781.2, C9orf50, ACSM1, MIR4278, PTGR1, SMIM14-DT, TMA7B, ENSG00000225347, GXYLT1, LDB2, GART, SMIM35, SORT1, AC005381.1, AL139807.1, ENSG00000229237, UPF2, HMGN3, AC127024.2, ENSG00000271631,
EEF1AKMT2, ENSG00000283533, ATP6V1C2, NPFFR2, ENSG00000233836, AARS2, PAWR, IGSF11, LOC101927377, AC004839.2, LOC124900533, ENSG00000258511, EFEMP2, GNPNAT1, RIPOR3-AS1, FAM222B, HSPBP1, NQO1, TRIM32, CYTH2, RPS12P18, AC001226.1, TUBB4A, SNORD36B, SPCS2
